Organism: Mus musculus
Source: TFLink, small- and large-scale evidence (part 4 of 4)

Targets, continued:
Sfxn4, Sfxn5, Sgcb, Sgce, Sgcz, Sgf29, Sgip1, Sgk1, Sgk2, Sgk3, Sgms1, Sgms2, Sgo1, Sgo2, Sgo2b, Sgpl1, Sgpp1, Sgpp2, Sgsh, Sgsm1, Sgsm2, Sgsm3, Sgta, Sgtb, Sh2b1,
Sh2b3, Sh2d3c, Sh2d4a, Sh2d6, Sh3bgrl, Sh3bgrl2, Sh3bgrl3, Sh3bp1, Sh3bp2, Sh3bp4, Sh3bp5, Sh3bp5l, Sh3d19, Sh3gl1, Sh3gl2, Sh3gl3, Sh3glb1, Sh3glb2, Sh3kbp1, Sh3pxd2a, Sh3pxd2b, Sh3rf1, Sh3rf3, Sh3tc1, Sh3tc2,
Sh3yl1, Shank2, Sharpin, Shb, Shc1, Shc2, Shc4, Shcbp1, Shcbp1l, Shf, Shfl, Shisa2, Shisa3, Shisa4, Shisa5, Shisa7, Shisal1, Shkbp1, Shld1, Shld2, Shmt1, Shmt2, Shoc2, Shprh, Shq1,
Shroom1, Shroom2, Shroom3, Shroom4, Siae, Siah1a, Siah1b, Siah2, Siah3, Sidt1, Sidt2, Siglece, Siglecl2, Sigmar1, Sik1, Sik2, Sik3, Sike1, Sil1, Sim1, Sim2, Sin3a, Sin3b, Sinhcaf, Sipa1,
Sipa1l1, Sipa1l3, Sir2l1, Siral2, Sirpa, Sirt1, Sirt2, Sirt3, Sirt4, Sirt6, Sirt7, Siva1, Six1, Six2, Six4, Six5, Ska1, Ska2, Ska3, Skap2, Ski, Skic2, Skic3, Skic8, Skida1,
Skil, Skp1, Skp2, Slain1, Slain2, Slamf6, Slbp, Slc10a3, Slc10a5, Slc10a6, Slc10a7, Slc11a2, Slc12a2, Slc12a3, Slc12a4, Slc12a5, Slc12a6, Slc12a8, Slc12a9, Slc13a2, Slc13a4, Slc14a1, Slc15a2, Slc15a4, Slc15a5,
Slc16a1, Slc16a10, Slc16a11, Slc16a12, Slc16a2, Slc16a3, Slc16a4, Slc16a5, Slc16a6, Slc16a9, Slc17a1, Slc17a2, Slc17a3, Slc17a5, Slc17a6, Slc17a7, Slc17a8, Slc17a9, Slc18a2, Slc19a2, Slc1a1, Slc1a3, Slc1a4, Slc1a5, Slc1a6,
Slc20a1, Slc20a2, Slc22a1, Slc22a15, Slc22a22, Slc22a23, Slc22a26, Slc22a27, Slc22a29, Slc22a30, Slc22a4, Slc22a5, Slc22a7, Slc22a8, Slc23a1, Slc23a2, Slc23a4, Slc25a10, Slc25a11, Slc25a12, Slc25a13, Slc25a14, Slc25a15, Slc25a16, Slc25a17,
Slc25a19, Slc25a20, Slc25a21, Slc25a22, Slc25a23, Slc25a25, Slc25a26, Slc25a27, Slc25a28, Slc25a29, Slc25a3, Slc25a30, Slc25a32, Slc25a34, Slc25a35, Slc25a36, Slc25a38, Slc25a39, Slc25a4, Slc25a40, Slc25a42, Slc25a44, Slc25a45, Slc25a46, Slc25a47,
Slc25a48, Slc25a5, Slc25a51, Slc25a53, Slc26a1, Slc26a11, Slc26a2, Slc26a3, Slc26a6, Slc26a7, Slc26a8, Slc26a9, Slc27a1, Slc27a2, Slc27a3, Slc27a4, Slc27a5, Slc28a3, Slc29a1, Slc29a3, Slc29a4, Slc2a1, Slc2a10, Slc2a12, Slc2a13,
Slc2a2, Slc2a3, Slc2a5, Slc2a6, Slc2a8, Slc2a9, Slc30a1, Slc30a3, Slc30a4, Slc30a5, Slc30a6, Slc30a7, Slc30a8, Slc30a9, Slc31a1, Slc31a2, Slc32a1, Slc33a1, Slc33a2, Slc34a3, Slc35a1, Slc35a2, Slc35a3, Slc35a4, Slc35a5,
Slc35b1, Slc35b2, Slc35b3, Slc35b4, Slc35c1, Slc35d1, Slc35d2, Slc35e1, Slc35e2, Slc35e3, Slc35e4, Slc35f3, Slc35f5, Slc35f6, Slc35g1, Slc35g2, Slc35h1, Slc36a1, Slc36a4, Slc37a1, Slc37a2, Slc37a3, Slc38a1, Slc38a10, Slc38a11,
Slc38a12, Slc38a2, Slc38a3, Slc38a4, Slc38a6, Slc38a7, Slc38a9, Slc39a1, Slc39a10, Slc39a11, Slc39a13, Slc39a14, Slc39a3, Slc39a5, Slc39a6, Slc39a7, Slc39a8, Slc39a9, Slc3a1, Slc3a2, Slc40a1, Slc41a1, Slc41a2, Slc41a3, Slc43a1,
Slc43a2, Slc43a3, Slc44a1, Slc44a2, Slc44a3, Slc45a2, Slc45a3, Slc45a4, Slc46a1, Slc46a3, Slc47a1, Slc48a1, Slc49a3, Slc49a4, Slc4a1, Slc4a11, Slc4a1ap, Slc4a2, Slc4a4, Slc4a7, Slc4a8, Slc4a9, Slc50a1, Slc52a2, Slc52a3,
Slc5a10, Slc5a3, Slc5a5, Slc5a6, Slc5a9, Slc60a1, Slc60a2a, Slc60a2b, Slc60a2c, Slc61a1, Slc66a1, Slc66a2, Slc66a3, Slc67a1, Slc67a2, Slc68a1, Slc68a2, Slc6a12, Slc6a15, Slc6a17, Slc6a19, Slc6a2, Slc6a20a, Slc6a3, Slc6a4,
Slc6a6, Slc6a8, Slc6a9, Slc71a2, Slc72a1, Slc75a1, Slc7a1, Slc7a10, Slc7a11, Slc7a15, Slc7a2, Slc7a3, Slc7a4, Slc7a5, Slc7a6, Slc7a6os, Slc7a7, Slc7a8, Slc7a9, Slc8b1, Slc9a1, Slc9a2, Slc9a4, Slc9a5, Slc9a6,
Slc9a8, Slc9a9, Slc9b2, Slc9d1, Slco1a1, Slco1a4, Slco1a6, Slco1a7, Slco1b2, Slco2a1, Slco2b1, Slco3a1, Slco4a1, Slco5a1, Slf1, Slf2, Slfn5, Slfn9, Slirp, Slit2, Slit3, Slitrk5, Slk, Slmap, Slpi,
Sltm, Slu7, Slx1b, Slx4, Slx4ip, Slx9, Smad1, Smad2, Smad3, Smad4, Smad5, Smad6, Smad7, Smagp, Smap1, Smap2, Smarca4, Smarca5, Smarcad1, Smarcal1, Smarcb1, Smarcc1, Smarcc2, Smarcd1, Smarcd2,
Smarcd3, Smarce1, Smc1b, Smc2, Smc3, Smc4, Smc5, Smc6, Smchd1, Smco4, Smcr8, Smdt1, Smg1, Smg5, Smg6, Smg7, Smg8, Smg9, Smim1, Smim10l1, Smim10l2a, Smim11, Smim12, Smim13, Smim14,
Smim19, Smim20, Smim3, Smim30, Smim31, Smim33, Smim35, Smim5, Smim7, Smim8, Smlr1, Smn1, Smndc1, Smo, Smoc1, Smoc2, Smox, Smpd1, Smpd2, Smpd3, Smpd4, Smpd5, Smpdl3a, Smpdl3b, Smtn,
Smtnl2, Smu1, Smurf1, Smurf2, Smyd2, Smyd3, Smyd4, Smyd5, Snai1, Snai2, Snai3, Snap23, Snap29, Snap47, Snapc1, Snapc2, Snapc3, Snapc4, Snapc5, Snapin, Snca, Sncaip, Sncg, Snd1, Sned1,
Snf8, Snhg16, Snip1, Snn, Snrk, Snrnp200, Snrnp25, Snrnp27, Snrnp35, Snrnp40, Snrnp48, Snrnp70, Snrpa, Snrpa1, Snrpb, Snrpb2, Snrpc, Snrpd1, Snrpd2, Snrpd3, Snrpe, Snrpf, Snrpg, Sntb1, Sntg1,
Snu13, Snupn, Snw1, Snx1, Snx10, Snx11, Snx12, Snx14, Snx15, Snx16, Snx17, Snx18, Snx19, Snx2, Snx21, Snx22, Snx24, Snx25, Snx27, Snx29, Snx3, Snx30, Snx32, Snx33, Snx4,
Snx5, Snx6, Snx7, Snx8, Snx9, Soat1, Soat2, Socs1, Socs2, Socs3, Socs4, Socs5, Socs6, Socs7, Sod1, Sod2, Son, Sorbs1, Sorbs2, Sorbs3, Sorcs2, Sord, Sorl1, Sort1, Sos1,
Sos2, Sowahb, Sowahc, Sowahd, Sox12, Sox13, Sox17, Sox2, Sox21, Sox30, Sox4, Sox5, Sox6, Sox8, Sox9, Sp1, Sp100, Sp140l2, Sp2, Sp3, Sp4, Sp5, Sp7, Sp9, Spa17,
Spaca1, Spaca6, Spaca7, Spaca7b, Spaca9, Spag17, Spag4, Spag5, Spag7, Spag8, Spag9, Sparc, Spart, Spast, Spata1, Spata13, Spata17, Spata2, Spata20, Spata24, Spata2l, Spata3, Spata31e2, Spata32, Spata33,
Spata4, Spata45, Spata6, Spata6l, Spata7, Spatc1, Spats1, Spats2, Spats2l, Spc24, Spc25, Spcs1, Spcs2, Spcs3, Spdl1, Spdya, Spdye4b, Specc1, Specc1l, Spef1, Spef1l, Speg, Spem2, Spg11, Spg7,
Sphk1, Sphk2, Sphkap, Spice1, Spin1, Spin4, Spindoc, Spink1, Spink10, Spink11, Spink4, Spink8, Spint1, Spint2, Spint3, Spire1, Spmip6, Spmip7, Spmip8, Spn, Spns1, Spns2, Spo11, Spock2, Spock3,
Spon1, Spon2, Spop, Spopl, Spout1, Spp1, Spp2, Sppl2a, Sppl2b, Sppl3, Spr, Spred1, Spred2, Spred3, Spring1, Sprr2e, Sprtn, Spry1, Spry2, Spry4, Spryd3, Spryd4, Spryd7, Spsb1, Spsb2,
Spsb3, Spsb4, Sptan1, Sptb, Sptbn1, Sptbn4, Sptlc1, Sptlc2, Sptlc3, Sptssa, Sptssb, Spty2d1, Spx, Sqle, Sqor, Sqstm1, Sra1, Srbd1, Src, Srcap, Srcin1, Srd5a1, Srd5a3, Srebf1, Srebf2,
Srek1ip1, Srf, Srfbp1, Srgap1, Srgap2, Srgap3, Srgn, Sri, Srl, Srm, Srp14, Srp19, Srp68, Srp72, Srp9, Srpk2, Srpk3, Srpra, Srprb, Srr, Srrd, Srrm1, Srrm2, Srrm3, Srrm4,
Srrt, Srsf1, Srsf10, Srsf11, Srsf12, Srsf2, Srsf4, Srsf5, Srsf6, Srsf7, Srsf9, Srxn1, Ss18, Ss18l1, Ss18l2, Ssb, Ssbp1, Ssbp2, Ssbp3, Ssbp4, Ssc4d, Ssh1, Ssh2, Ssh3, Ssmem1,
Ssna1, Ssr1, Ssr2, Ssr3, Ssr4, Ssrp1, Sstr1, Sstr2, Sstr3, Ssu72, Ssx2ip, St13, St18, St3gal2, St3gal3, St3gal5, St3gal6, St6gal1, St6galnac2, St6galnac4, St6galnac6, St7, St7l, St8sia1, St8sia4,
Stab1, Stab2, Stag1, Stag2, Stag3, Stam, Stam2, Stambp, Stambpl1, Stap1, Stap2, Star, Stard10, Stard13, Stard3, Stard3nl, Stard4, Stard5, Stard6, Stard7, Stard9, Stat3, Stat5a, Stat5b, Stat6,
Stau1, Stau2, Stbd1, Stc1, Stc2, Steap1, Steap2, Steap3, Steap4, Stfa2l1, Stil, Stim1, Stim2, Stimate, Sting1, Stip1, Stk10, Stk11, Stk11ip, Stk16, Stk17b, Stk24, Stk25, Stk26, Stk3,
Stk32a, Stk32b, Stk32c, Stk33, Stk35, Stk36, Stk38, Stk38l, Stk39, Stk4, Stk40, Stkld1, Stmn1, Stmn2, Stmn3, Stmn4, Stmnd1, Stn1, Stom, Stoml1, Stoml2, Ston1, Ston2, Stox2, Stpg1,
Stpg2, Stra6, Stra6l, Strada, Stradb, Strap, Strbp, Strip1, Strip2, Strn, Strn3, Strn4, Stt3a, Stt3b, Stub1, Stum, Stx12, Stx16, Stx17, Stx18, Stx19, Stx1a, Stx2, Stx3, Stx4a,
Stx5a, Stx6, Stx7, Stx8, Stxbp1, Stxbp2, Stxbp3, Stxbp4, Stxbp5, Stxbp6, Styk1, Styx, Styxl1, Sub1, Sucla2, Suclg1, Suclg2, Suco, Suds3, Sufu, Sugct, Sugp1, Sugp2, Sugt1, Sulf1,
Sulf2, Sult1a1, Sult1b1, Sult1c2, Sult1d1, Sult2a4, Sult2a5, Sult2a8, Sult2b1, Sult5a1, Sumf1, Sumf2, Sumo1, Sumo2, Sumo3, Sun1, Sun2, Sun3, Suox, Supt16, Supt20, Supt4a, Supt5, Supt6, Supt7l,
Supv3l1, Surf1, Surf2, Surf4, Surf6, Susd1, Susd2, Susd3, Susd6, Suv39h1, Suv39h2, Suz12, Sv2b, Sval2, Svbp, Svil, Svip, Svop, Svopl, Swap70, Swi5, Swsap1, Swt1, Sybu, Sycn,
Syde1, Syde2, Syf2, Syk, Sympk, Syn2, Syn3, Syncrip, Syne2, Syne3, Syne4, Syngap1, Syngr1, Syngr2, Syngr3, Syngr4, Synj1, Synj2, Synj2bp, Synm, Synpo, Synpo2, Synrg, Syp, Sypl1,
Sypl2, Sys1, Syt1, Syt11, Syt12, Syt13, Syt14, Syt17, Syt2, Syt5, Syt6, Syt7, Syt8, Syt9, Sytl1, Sytl4, Syvn1, Szrd1, Szt2, Taar2, Tab1, Tab2, Tab3, Tac1, Tac2,
Tacc1, Tacc2, Tacc3, Taco1, Tacr2, Tada1, Tada2a, Tada2b, Tada3, Taf1, Taf10, Taf12, Taf13, Taf15, Taf1a, Taf1b, Taf1c, Taf1d, Taf3, Taf4, Taf4b, Taf5, Taf5l, Taf6, Taf6l,
Taf8, Taf9, Tafa1, Tafa2, Tafa3, Tafa4, Tagap, Tagln, Tagln2, Tagln3, Taldo1, Tamalin, Tamm41, Tanc1, Tanc2, Tango6, Tank, Taok1, Taok2, Taok3, Tarbp2, Tardbp, Tars1, Tars2, Tars3,
Tas1r1, Tas2r137, Tas2r143, Tas2r16, Tas2r40, Tas2r7, Tasor, Tasor2, Tasp1, Tat, Tatdn1, Tatdn2, Tatdn3, Tax1bp1, Tax1bp3, Taz, Tbata, Tbc1d1, Tbc1d10a, Tbc1d10b, Tbc1d12, Tbc1d13, Tbc1d14, Tbc1d15, Tbc1d16,
Tbc1d17, Tbc1d19, Tbc1d2, Tbc1d20, Tbc1d22a, Tbc1d22b, Tbc1d23, Tbc1d24, Tbc1d25, Tbc1d2b, Tbc1d31, Tbc1d32, Tbc1d4, Tbc1d5, Tbc1d7, Tbc1d8, Tbc1d9, Tbc1d9b, Tbca, Tbcb, Tbcc, Tbccd1, Tbcd, Tbce, Tbcel,
Tbck, Tbk1, Tbkbp1, Tbl1x, Tbl1xr1, Tbl2, Tbl3, Tbp, Tbpl1, Tbr1, Tbrg1, Tbrg4, Tbx1, Tbx18, Tbx19, Tbx2, Tbx21, Tbx3, Tbx6, Tbxa2r, Tbxas1, Tcaf1, Tcaf2, Tcam1, Tcea1,
Tcea2, Tcea3, Tceal8, Tceal9, Tceanc, Tceanc2, Tcerg1, Tcerg1l, Tcf12, Tcf23, Tcf24, Tcf25, Tcf3, Tcf4, Tcf7l2, Tchp, Tcim, Tcirg1, Tcn2, Tcof1, Tcp1, Tcp10c, Tcp11, Tcp11l1, Tcp11l2,
Tcstv6a, Tcta, Tcte2, Tctn1, Tctn3, Tdg, Tdh, Tdo2, Tdp1, Tdp2, Tdrd1, Tdrd3, Tdrd5, Tdrd6, Tdrd7, Tdrd9, Tdrkh, Tdrp, Tead2, Tec, Tecpr1, Tecpr2, Tecr, Tectb, Tedc1,
Tedc2, Teddm2, Tef, Tefm, Tek, Tekt1, Tekt2, Telo2, Ten1, Tenm2, Tenm3, Tenm4, Tent2, Tent4a, Tent4b, Tent5a, Tent5b, Tent5c, Tent5d, Tep1, Tepsin, Terb2, Terf1, Terf2, Terf2ip,
Tesk1, Tesk2, Tesmin, Tet1, Tet2, Tet3, Tex10, Tex101, Tex12, Tex14, Tex15, Tex2, Tex22, Tex26, Tex261, Tex264, Tex29, Tex30, Tex46, Tex48, Tex54, Tex9, Tfam, Tfap2c, Tfap2e,
Tfap4, Tfb1m, Tfb2m, Tfcp2, Tfcp2l1, Tfdp1, Tfdp2, Tfe3, Tfeb, Tff2, Tff3, Tfg, Tfip11, Tfpi, Tfpi2, Tfpt, Tfr2, Tfrc, Tg, Tgds, Tgfa, Tgfb1, Tgfb1i1, Tgfb2, Tgfb3,
Tgfbi, Tgfbr1, Tgfbr2, Tgfbr3, Tgfbr3l, Tgfbrap1, Tgif1, Tgif2, Tgm1, Tgm2, Tgm4, Tgoln1, Tgs1, Tgtp1, Tgtp2, Th, Thada, Thap1, Thap11, Thap12, Thap2, Thap3, Thap4, Thap7, Thbd,
Thbs1, Thbs2, Thbs3, Them4, Them6, Themis2, Thg1l, Thnsl1, Thoc1, Thoc2, Thoc2l, Thoc3, Thoc6, Thoc7, Thop1, Thpo, Thra, Thrap3, Thrb, Thrsp, Thsd4, Thsd7a, Thtpa, Thumpd1, Thumpd2,
Thumpd3, Thyn1, Tia1, Tial1, Tiam1, Ticam1, Ticrr, Tie1, Tifa, Tifab, Tigar, Tigd2, Tigd3, Tigd5, Tigit, Timcc, Timd2, Timeless, Timm10, Timm10b, Timm13, Timm17a, Timm17b, Timm21, Timm22,
Timm23, Timm29, Timm44, Timm50, Timm8a1, Timm8b, Timm9, Timmdc1, Timp1, Timp2, Timp3, Tinagl1, Tinf2, Tiparp, Tipin, Tiprl, Tirap, Tjap1, Tjp1, Tjp2, Tjp3, Tk1, Tk2, Tkfc, Tkt,
Tlcd1, Tlcd2, Tlcd3a, Tlcd4, Tlcd5, Tle1, Tle2, Tle3, Tle4, Tle5, Tle6, Tlk1, Tlk2, Tll1, Tln1, Tlnrd1, Tlr1, Tlr11, Tlr3, Tlr4, Tlr5, Tlr6, Tlx2, Tm2d1, Tm2d2,
Tm2d3, Tm4sf1, Tm4sf19, Tm4sf4, Tm6sf1, Tm6sf2, Tm7sf2, Tm7sf3, Tm9sf1, Tm9sf2, Tm9sf3, Tm9sf4, Tma16, Tma7, Tmbim1, Tmbim4, Tmbim6, Tmc1, Tmc4, Tmc6, Tmc7, Tmc8, Tmcc1, Tmcc2, Tmcc3,
Tmco1, Tmco4, Tmco6, Tmed1, Tmed10, Tmed2, Tmed3, Tmed4, Tmed5, Tmed6, Tmed7, Tmed9, Tmeff2, Tmem100, Tmem101, Tmem102, Tmem106a, Tmem106b, Tmem106c, Tmem107, Tmem108, Tmem109, Tmem11, Tmem115, Tmem116,
Tmem119, Tmem120a, Tmem120b, Tmem123, Tmem125, Tmem126a, Tmem126b, Tmem127, Tmem128, Tmem129, Tmem131, Tmem131l, Tmem132a, Tmem132c, Tmem132e, Tmem135, Tmem138, Tmem139, Tmem140, Tmem141, Tmem143, Tmem144, Tmem147, Tmem14a, Tmem14c,
Tmem150a, Tmem151a, Tmem151b, Tmem154, Tmem156, Tmem158, Tmem161a, Tmem161b, Tmem163, Tmem164, Tmem165, Tmem167, Tmem167b, Tmem168, Tmem169, Tmem170, Tmem170b, Tmem171, Tmem175, Tmem176a, Tmem176b, Tmem177, Tmem179b, Tmem18, Tmem183a,
Tmem184a, Tmem184b, Tmem184c, Tmem185b, Tmem186, Tmem19, Tmem191, Tmem192, Tmem198, Tmem198b, Tmem200a, Tmem201, Tmem202, Tmem203, Tmem204, Tmem205, Tmem208, Tmem209, Tmem210, Tmem213, Tmem214, Tmem215, Tmem216, Tmem217, Tmem218,
Tmem219, Tmem220, Tmem222, Tmem223, Tmem229b, Tmem230, Tmem231, Tmem232, Tmem233, Tmem234, Tmem237, Tmem238, Tmem240, Tmem242, Tmem243, Tmem245, Tmem248, Tmem25, Tmem256, Tmem258, Tmem259, Tmem26, Tmem260, Tmem263, Tmem267,
Tmem268, Tmem270, Tmem33, Tmem37, Tmem38a, Tmem38b, Tmem39a, Tmem39b, Tmem40, Tmem41b, Tmem42, Tmem43, Tmem44, Tmem45a, Tmem50a, Tmem50b, Tmem53, Tmem54, Tmem59, Tmem60, Tmem62, Tmem63a, Tmem63b, Tmem63c, Tmem64,
Tmem65, Tmem67, Tmem68, Tmem69, Tmem70, Tmem71, Tmem72, Tmem74, Tmem74b, Tmem79, Tmem80, Tmem81, Tmem82, Tmem86b, Tmem87a, Tmem87b, Tmem89, Tmem8b, Tmem9, Tmem94, Tmem97, Tmem98, Tmem9b, Tmf1, Tmie,
Tmigd3, Tmod1, Tmod2, Tmod3, Tmod4, Tmpo, Tmppe, Tmprss11d, Tmprss2, Tmprss4, Tmprss6, Tmprss7, Tmsb10, Tmsb15l, Tmsb4x, Tmt1a, Tmt1a2, Tmt1b, Tmtc1, Tmtc2, Tmtc3, Tmtc4, Tmub1, Tmub2, Tmx1,
Tmx2, Tmx3, Tmx4, Tnc, Tnfaip1, Tnfaip2, Tnfaip3, Tnfaip8, Tnfaip8l1, Tnfaip8l2, Tnfaip8l3, Tnfrsf11a, Tnfrsf11b, Tnfrsf12a, Tnfrsf14, Tnfrsf19, Tnfrsf1a, Tnfrsf1b, Tnfrsf21, Tnfrsf22, Tnfrsf23, Tnfsf10, Tnfsf12, Tnfsf13, Tnfsf13b,
Tnfsf14, Tnfsf9, Tnik, Tnip1, Tnip2, Tnk1, Tnk2, Tnks, Tnks2, Tnn, Tnnc1, Tnni1, Tnni2, Tnni3, Tnnt1, Tnnt2, Tnp2, Tnpo1, Tnpo2, Tnpo3, Tnr, Tnrc18, Tnrc6a, Tnrc6b, Tnrc6c,
Tns1, Tns2, Tns3, Tns4, Tob1, Tob2, Toe1, Togaram1, Togaram2, Tollip, Tom1, Tom1l1, Tom1l2, Tomm20, Tomm22, Tomm34, Tomm40, Tomm40l, Tomm5, Tomm6, Tomm7, Tomm70a, Tomt, Top1, Top1mt,
Top2a, Top2b, Top3a, Top3b, Top6bl, Topbp1, Topors, Tor1a, Tor1aip1, Tor1aip2, Tor1b, Tor2a, Tor3a, Tor4a, Tox, Tox2, Tox3, Tox4, Tpbg, Tpcn1, Tpcn2, Tpd52, Tpd52l1, Tpd52l2, Tpgs1,
Tpgs2, Tph1, Tph2, Tpi1, Tpk1, Tpm1, Tpm2, Tpm3, Tpmt, Tpp1, Tpp2, Tppp, Tppp3, Tpr, Tpra1, Tprg1l, Tprkb, Tprn, Tpsg1, Tpst1, Tpst2, Tpt1, Tpx2, Tra2a, Tra2b,
Trabd, Trabd2b, Tradd, Traf1, Traf2, Traf3ip2, Traf3ip3, Traf4, Traf5, Traf6, Traf7, Trafd1, Traip, Traj16, Trak2, Tram1, Tram2, Trap1, Trappc1, Trappc10, Trappc11, Trappc13, Trappc14, Trappc2, Trappc2b,
Trappc2l, Trappc3, Trappc5, Trappc6a, Trappc6b, Trappc8, Trappc9, Trbj2-1, Trbj2-2, Trbj2-3, Trbj2-4, Trbj2-5, Trbj2-7, Trbv31, Trdmt1, Treh, Trem3, Trex1, Trf, Trgv1, Triap1, Trib1, Trib2, Trib3, Tril,
Trim11, Trim12c, Trim13, Trim14, Trim17, Trim2, Trim21, Trim23, Trim24, Trim25, Trim27, Trim28, Trim3, Trim30b, Trim32, Trim34a, Trim35, Trim44, Trim45, Trim46, Trim47, Trim50, Trim56, Trim59, Trim68,
Trim7, Trim8, Trim80, Triml1, Trio, Triobp, Trip10, Trip11, Trip12, Trip13, Trip4, Trip6, Trir, Trit1, Trmo, Trmt1, Trmt10a, Trmt10b, Trmt10c, Trmt11, Trmt112, Trmt13, Trmt1l, Trmt2a, Trmt2b,
Trmt44, Trmt5, Trmt6, Trmt61a, Trmt9b, Trmu, Trnau1ap, Trnt1, Troap, Trp53, Trp53bp1, Trp53bp2, Trp53i11, Trp53i13, Trp53inp1, Trp53inp2, Trp53rka, Trp53rkb, Trp73, Trpc1, Trpc3, Trpc4, Trpc4ap, Trpc6, Trpc7,
Trpm1, Trpm3, Trpm4, Trpm5, Trpm6, Trpm7, Trpm8, Trps1, Trpt1, Trpv2, Trpv4, Trpv6, Trrap, Trub1, Trub2, Tsacc, Tsc1, Tsc2, Tsc22d1, Tsc22d2, Tsc22d3, Tsc22d4, Tsen15, Tsen2, Tsen34,
Tsen54, Tsfm, Tsg101, Tsga10, Tsga10ip, Tshr, Tshz1, Tshz2, Tshz3, Tsku, Tsn, Tsnax, Tsnaxip1, Tspan1, Tspan11, Tspan12, Tspan14, Tspan15, Tspan17, Tspan18, Tspan2, Tspan3, Tspan31, Tspan33, Tspan4,
Tspan5, Tspan6, Tspan8, Tspan9, Tspear, Tspoap1, Tspyl1, Tspyl2, Tspyl3, Tspyl4, Tspyl5, Tsr1, Tsr3, Tssc4, Tssk6, Tst, Tstd1, Tstd2, Tstd3, Ttbk2, Ttc1, Ttc12, Ttc13, Ttc14, Ttc16,
Ttc17, Ttc19, Ttc21a, Ttc21b, Ttc22, Ttc23, Ttc27, Ttc28, Ttc3, Ttc32, Ttc33, Ttc34, Ttc36, Ttc38, Ttc39a, Ttc39b, Ttc39c, Ttc39d, Ttc4, Ttc41, Ttc5, Ttc7, Ttc7b, Ttc8, Ttc9,
Ttc9c, Ttf1, Ttf2, Tti1, Tti2, Ttk, Ttl, Ttll1, Ttll10, Ttll11, Ttll12, Ttll13, Ttll3, Ttll4, Ttll5, Ttll6, Ttll7, Ttll8, Ttll9, Ttpal, Ttr, Ttyh1, Ttyh3, Tub, Tuba1a,
Tuba1b, Tuba1c, Tuba4a, Tubb2a, Tubb2b, Tubb3, Tubb4b, Tubb5, Tubb6, Tubd1, Tube1, Tubg1, Tubg2, Tubgcp2, Tubgcp3, Tubgcp4, Tubgcp5, Tubgcp6, Tufm, Tuft1, Tulp4, Tunar, Tusc1, Tusc2, Tusc3,
Tut1, Tut4, Tut7, Tvp23a, Tvp23b, Twf1, Twf2, Twnk, Twsg1, Txlna, Txlnb, Txn1, Txn2, Txndc11, Txndc12, Txndc15, Txndc16, Txndc17, Txndc5, Txndc8, Txndc9, Txnip, Txnl1, Txnl4a, Txnl4b,
Txnrd1, Txnrd2, Txnrd3, Tymp, Tyms, Tyro3, Tysnd1, Tyw1, Tyw2, Tyw3, Tyw5, Tzmp1, U2af1, U2af1l4, U2af2, U2surp, Uap1, Uap1l1, Uba1, Uba2, Uba3, Uba5, Uba52, Uba6, Uba7,
Ubac1, Ubac2, Ubald1, Ubald2, Ubap1, Ubap1l, Ubap2, Ubap2l, Ubash3a, Ubash3b, Ubb, Ubc, Ube2a, Ube2b, Ube2c, Ube2d1, Ube2d2a, Ube2d3, Ube2e1, Ube2e2, Ube2e3, Ube2f, Ube2fb, Ube2g1, Ube2g2,
Ube2h, Ube2i, Ube2j1, Ube2j2, Ube2k, Ube2l3, Ube2l6, Ube2m, Ube2n, Ube2o, Ube2q1, Ube2q2, Ube2q2l, Ube2ql1, Ube2r2, Ube2s, Ube2t, Ube2u, Ube2v1, Ube2v2, Ube2w, Ube2z, Ube3a, Ube3b, Ube3c,
Ube3d, Ube4a, Ube4b, Ubfd1, Ubiad1, Ubl3, Ubl4a, Ubl5, Ubl7, Ublcp1, Ubn1, Ubn2, Ubox5, Ubp1, Ubqln1, Ubqln2, Ubqln4, Ubqln5, Ubr1, Ubr2, Ubr3, Ubr4, Ubr5, Ubr7, Ubtd1,
Ubtd2, Ubxn1, Ubxn10, Ubxn11, Ubxn2a, Ubxn2b, Ubxn4, Ubxn6, Ubxn7, Ubxn8, Uchl1, Uchl3, Uchl4, Uchl5, Uck1, Uck2, Uckl1, Ucn3, Ucp2, Uevld, Ufc1, Ufd1, Ufl1, Ufm1, Ufsp1,
Ufsp2, Ugcg, Ugdh, Uggt1, Uggt2, Ugp2, Ugt1a1, Ugt1a2, Ugt1a6a, Ugt1a6b, Ugt1a9, Ugt2b1, Ugt2b34, Ugt2b35, Ugt2b36, Ugt2b37, Ugt3a1, Ugt3a2, Ugt8a, Uhmk1, Uhrf1, Uhrf2, Uimc1, Ulk1, Ulk2,
Ulk4, Umad1, Umps, Unc119, Unc119b, Unc13a, Unc13b, Unc13d, Unc45a, Unc45b, Unc50, Unc5b, Unc5c, Unc79, Unc93a2, Ung, Unk, Unkl, Uox, Upb1, Upf1, Upf2, Upf3a, Upf3b, Upk1a,
Upk1b, Upk3a, Upk3bl, Upp1, Upp2, Uprt, Uqcc1, Uqcc2, Uqcc3, Uqcc4, Uqcc5, Uqcc6, Uqcr10, Uqcr11, Uqcrb, Uqcrc1, Uqcrc2, Uqcrfs1, Uqcrh, Uqcrq, Urad, Urah, Urb1, Urb2, Urgcp,
Uri1, Urm1, Uroc1, Urod, Uros, Usb1, Use1, Usf1, Usf2, Usf3, Ush1g, Ush2a, Uso1, Usp1, Usp10, Usp12, Usp14, Usp15, Usp16, Usp18, Usp19, Usp2, Usp20, Usp21, Usp22,
Usp24, Usp25, Usp27x, Usp28, Usp29, Usp3, Usp30, Usp31, Usp32, Usp33, Usp34, Usp35, Usp36, Usp37, Usp38, Usp39, Usp4, Usp40, Usp42, Usp43, Usp45, Usp46, Usp47, Usp48, Usp49,
Usp5, Usp51, Usp53, Usp54, Usp6nl, Usp8, Usp9x, Uspl1, Ust, Utf1, Utp11, Utp14a, Utp15, Utp18, Utp20, Utp23, Utp25, Utp3, Utp4, Utp6, Utrn, Uty, Uvrag, Uvssa, Uxs1,
Vac14, Vamp1, Vamp2, Vamp4, Vamp5, Vamp8, Vangl1, Vangl2, Vapa, Vapb, Vars2, Vash1, Vash2, Vasn, Vasp, Vat1l, Vav1, Vav2, Vbp1, Vcam1, Vcan, Vcf1, Vcf2, Vcl, Vcp,
Vcpip1, Vcpkmt, Vdac1, Vdac2, Vdac3, Vdr, Vegfa, Vegfb, Vegfc, Vegfd, Veph1, Vezt, Vgf, Vgll3, Vgll4, Vhl, Vil1, Vill, Vim, Vipas39, Vipr1, Virma, Vkorc1, Vkorc1l1, Vma12,
Vma22, Vmac, Vmn1r11, Vmn1r209, Vmn1r214, Vmn1r222, Vmn1r25, Vmn1r4, Vmn1r42, Vmn1r52, Vmn1r85, Vmn2r16, Vmn2r19, Vmn2r58, Vmn2r60, Vmn2r68, Vmn2r73, Vmn2r83, Vmp1, Vnn3, Vopp1, Vpreb1a, Vps11, Vps13a, Vps13b,
Vps13c, Vps13d, Vps16, Vps18, Vps25, Vps26a, Vps26b, Vps26c, Vps28, Vps29, Vps33a, Vps33b, Vps35, Vps35l, Vps36, Vps37a, Vps37b, Vps37c, Vps37d, Vps39, Vps41, Vps45, Vps4a, Vps4b, Vps50,
Vps51, Vps53, Vps54, Vps72, Vps8, Vps9d1, Vrk1, Vrk2, Vrk3, Vsig10, Vsig2, Vsir, Vstm2l, Vstm4, Vsx2, Vta1, Vtcn1, Vti1a, Vti1b, Vtn, Vwa2, Vwa3b, Vwa5a, Vwa5b2, Vwa8,
Vwc2, Vwce, Vwf, Wac, Wapl, Wars1, Wars2, Wasf1, Wasf2, Washc1, Washc2, Washc3, Washc4, Washc5, Wasl, Wbp1, Wbp11, Wbp1l, Wbp2, Wbp4, Wdcp, Wdfy1, Wdfy2, Wdfy3, Wdhd1,
Wdpcp, Wdr1, Wdr11, Wdr12, Wdr13, Wdr17, Wdr18, Wdr19, Wdr24, Wdr25, Wdr26, Wdr27, Wdr3, Wdr31, Wdr33, Wdr35, Wdr36, Wdr37, Wdr38, Wdr4, Wdr41, Wdr43, Wdr44, Wdr45, Wdr45b,
Wdr46, Wdr47, Wdr48, Wdr49, Wdr5, Wdr53, Wdr54, Wdr55, Wdr59, Wdr5b, Wdr6, Wdr62, Wdr7, Wdr70, Wdr73, Wdr74, Wdr75, Wdr76, Wdr77, Wdr81, Wdr82, Wdr83, Wdr83os, Wdr86, Wdr89,
Wdr90, Wdr91, Wdr93, Wdr95, Wdsub1, Wdtc1, Wee1, Wfdc1, Wfdc11, Wfdc16, Wfdc3, Wfdc6a, Wfdc9, Wfikkn1, Wfikkn2, Wfs1, Whamm, Whr1, Whrn, Wif1, Wipf1, Wipf2, Wipi1, Wipi2, Wiz,
Wls, Wnk1, Wnk2, Wnk4, Wnt10a, Wnt11, Wnt5a, Wnt5b, Wnt7a, Wnt7b, Wnt9a, Wrap53, Wrap73, Wrn, Wrnip1, Wsb1, Wsb2, Wscd1, Wscd2, Wtap, Wtip, Wwc1, Wwc2, Wwox, Wwp1,
Wwp2, Wwtr1, Xab2, Xaf1, Xbp1, Xdh, Xiap, Xk, Xkr4, Xkr6, Xkr8, Xlr3a, Xndc1, Xntrpc, Xpa, Xpc, Xpnpep1, Xpnpep2, Xpnpep3, Xpo1, Xpo4, Xpo5, Xpo6, Xpo7, Xpot,
Xpr1, Xrcc1, Xrcc2, Xrcc3, Xrcc4, Xrcc5, Xrcc6, Xrn1, Xrn2, Xrra1, Xtbd1, Xxylt1, Xylb, Xylt1, Yae1d1, Yaf2, Yap1, Yars1, Yars2, Ybey, Ybx1, Ybx3, Ydjc, Yeats2, Yeats4,
Yes1, Yif1a, Yif1b, Yipf1, Yipf2, Yipf3, Yipf4, Yipf5, Yipf6, Yjefn3, Yju2, Yju2b, Ykt6, Ylpm1, Yme1l1, Yod1, Ypel1, Ypel3, Ypel4, Ypel5, Yrdc, Ythdc1, Ythdf1, Ythdf2, Ythdf3,
Ywhab, Ywhae, Ywhag, Ywhah, Ywhaq, Ywhaz, Yy1, Yy2, Zan, Zar1, Zbbx, Zbed3, Zbed4, Zbed6, Zbp1, Zbtb1, Zbtb10, Zbtb11, Zbtb12, Zbtb14, Zbtb16, Zbtb17, Zbtb18, Zbtb2, Zbtb20,
Zbtb21, Zbtb24, Zbtb25, Zbtb26, Zbtb3, Zbtb34, Zbtb35, Zbtb37, Zbtb38, Zbtb39, Zbtb4, Zbtb40, Zbtb41, Zbtb42, Zbtb43, Zbtb44, Zbtb45, Zbtb47, Zbtb48, Zbtb49, Zbtb5, Zbtb6, Zbtb7a, Zbtb7b, Zbtb7c,
Zbtb8os, Zbtb9, Zc2hc1a, Zc2hc1c, Zc3h10, Zc3h11a, Zc3h12a, Zc3h12b, Zc3h12c, Zc3h12d, Zc3h13, Zc3h14, Zc3h15, Zc3h18, Zc3h3, Zc3h4, Zc3h6, Zc3h7a, Zc3hav1, Zc3hav1l, Zc3hc1, Zc4h2, Zcchc10, Zcchc14, Zcchc17,
Zcchc2, Zcchc24, Zcchc3, Zcchc4, Zcchc7, Zcchc8, Zcchc9, Zcrb1, Zcwpw1, Zdbf2, Zdhhc1, Zdhhc12, Zdhhc14, Zdhhc16, Zdhhc17, Zdhhc2, Zdhhc20, Zdhhc21, Zdhhc23, Zdhhc24, Zdhhc3, Zdhhc4, Zdhhc5, Zdhhc6, Zdhhc7,
Zdhhc9, Zeb1, Zeb2, Zer1, Zfand1, Zfand2a, Zfand2b, Zfand3, Zfand4, Zfand5, Zfand6, Zfas1, Zfat, Zfc3h1, Zfhx2, Zfhx3, Zfhx4, Zfp1, Zfp1003, Zfp1006, Zfp101, Zfp105, Zfp106, Zfp109, Zfp11,
Zfp110, Zfp111, Zfp112, Zfp113, Zfp119b, Zfp12, Zfp120, Zfp128, Zfp13, Zfp141, Zfp142, Zfp143, Zfp146, Zfp148, Zfp169, Zfp180, Zfp182, Zfp184, Zfp189, Zfp2, Zfp202, Zfp207, Zfp213, Zfp217, Zfp219,
Zfp229, Zfp235, Zfp236, Zfp239, Zfp24, Zfp248, Zfp251, Zfp26, Zfp260, Zfp263, Zfp266, Zfp267, Zfp27, Zfp275, Zfp276, Zfp277, Zfp28, Zfp280b, Zfp280c, Zfp280d, Zfp281, Zfp282, Zfp286, Zfp287, Zfp292,
Zfp300, Zfp316, Zfp318, Zfp319, Zfp322a, Zfp326, Zfp334, Zfp335, Zfp341, Zfp346, Zfp35, Zfp352, Zfp354a, Zfp354b, Zfp354c, Zfp358, Zfp36, Zfp365, Zfp367, Zfp369, Zfp36l1, Zfp36l2, Zfp382, Zfp383, Zfp384,
Zfp385a, Zfp385b, Zfp386, Zfp39, Zfp395, Zfp397, Zfp398, Zfp40, Zfp407, Zfp408, Zfp41, Zfp410, Zfp414, Zfp420, Zfp422, Zfp423, Zfp426, Zfp429, Zfp438, Zfp442, Zfp444, Zfp446, Zfp449, Zfp451, Zfp454,
Zfp455, Zfp457, Zfp458, Zfp459, Zfp46, Zfp467, Zfp472, Zfp473, Zfp488, Zfp493, Zfp503, Zfp507, Zfp51, Zfp511, Zfp512, Zfp512b, Zfp513, Zfp516, Zfp518a, Zfp521, Zfp524, Zfp526, Zfp53, Zfp532, Zfp536,
Zfp54, Zfp551, Zfp553, Zfp558, Zfp560, Zfp563, Zfp566, Zfp568, Zfp574, Zfp575, Zfp579, Zfp58, Zfp580, Zfp583, Zfp592, Zfp593, Zfp595, Zfp597, Zfp598, Zfp60, Zfp606, Zfp607b, Zfp608, Zfp609, Zfp61,
Zfp612, Zfp617, Zfp618, Zfp619, Zfp62, Zfp622, Zfp623, Zfp628, Zfp629, Zfp637, Zfp639, Zfp64, Zfp641, Zfp644, Zfp646, Zfp65, Zfp652, Zfp653, Zfp654, Zfp655, Zfp658, Zfp661, Zfp663, Zfp664, Zfp667,
Zfp668, Zfp672, Zfp677, Zfp68, Zfp687, Zfp688, Zfp689, Zfp69, Zfp691, Zfp696, Zfp7, Zfp703, Zfp704, Zfp706, Zfp707, Zfp708, Zfp709, Zfp710, Zfp712, Zfp715, Zfp719, Zfp729a, Zfp74, Zfp740, Zfp746,
Zfp747, Zfp747l1, Zfp748, Zfp750, Zfp758, Zfp759, Zfp760, Zfp763, Zfp764, Zfp764l1, Zfp768, Zfp770, Zfp771, Zfp773, Zfp777, Zfp780b, Zfp784, Zfp786, Zfp787, Zfp788, Zfp790, Zfp791, Zfp799, Zfp800, Zfp804b,
Zfp808, Zfp809, Zfp81, Zfp810, Zfp819, Zfp82, Zfp820, Zfp821, Zfp825, Zfp827, Zfp830, Zfp839, Zfp84, Zfp846, Zfp850, Zfp865, Zfp866, Zfp867, Zfp868, Zfp87, Zfp871, Zfp872, Zfp874a, Zfp874b, Zfp879,
Zfp882, Zfp9, Zfp90, Zfp91, Zfp92, Zfp93, Zfp932, Zfp933, Zfp935, Zfp936, Zfp938, Zfp94, Zfp940, Zfp942, Zfp943, Zfp944, Zfp945, Zfp948, Zfp949, Zfp950, Zfp952, Zfp954, Zfp956, Zfp958, Zfp960,
Zfp961, Zfp963, Zfp971, Zfp972, Zfp974, Zfp975, Zfp976, Zfp994, Zfp995, Zfpl1, Zfpm1, Zfpm2, Zfr, Zfr2, Zfx, Zfyve1, Zfyve16, Zfyve19, Zfyve21, Zfyve26, Zfyve27, Zfyve9, Zg16, Zgpat, Zgrf1,
Zhx1, Zhx2, Zhx3, Zic4, Zik1, Zim1, Zkscan1, Zkscan16, Zkscan17, Zkscan2, Zkscan3, Zkscan4, Zkscan5, Zkscan6, Zkscan8, Zmat1, Zmat2, Zmat3, Zmat4, Zmat5, Zmiz1, Zmiz2, Zmpste24, Zmym1, Zmym2,
Zmym4, Zmym5, Zmym6, Zmynd10, Zmynd11, Zmynd12, Zmynd19, Zmynd8, Znfx1, Zng1, Znhit1, Znhit2, Znhit3, Znhit6, Znrd2, Znrf1, Znrf2, Znrf3, Zpbp, Zpbp2, Zpr1, Zranb1, Zranb2, Zranb3, Zrsr2,
Zrsr2-ps1, Zscan10, Zscan12, Zscan2, Zscan21, Zscan22, Zscan25, Zscan26, Zscan29, Zswim1, Zswim3, Zswim4, Zswim5, Zswim6, Zswim7, Zswim8, Zup1, Zw10, Zwilch, Zwint, Zxdc, Zyx, Zzef1, Zzz3

Transcription factor: Foxa2 (forkhead box A2)
